Set: tir-1
Species: Caenorhabditis elegans
Database: WormEnrichr library PPI Hubs BioGRID 2018
Set type: interaction partners of the named gene

Genes (11):
acdh-1, cpr-5, golg-4, imb-2, kgb-1, nssp-41, prp-21, rotr-1, set-18, siah-1, tir-1
